positive regulation of RNA polymerase II transcription preinitiation complex assembly
Dictyostelium discoideum, Gene Ontology annotations

Any process that activates or increases the frequency, rate or extent of RNA polymerase II transcriptional preinitiation complex assembly.

Identifier: GO:0045899
Synonyms: positive regulation of RNA polymerase II transcriptional pre-initiation complex assembly; positive regulation of RNA polymerase II transcriptional pre-initiation complex biosynthesis; positive regulation of RNA polymerase II transcriptional preinitiation complex assembly; positive regulation of RNA polymerase II transcriptional preinitiation complex formation; up regulation of RNA polymerase II transcriptional preinitiation complex assembly; up-regulation of RNA polymerase II transcriptional preinitiation complex assembly
Parent terms: is a positive regulation of protein-containing complex assembly; is a regulation of RNA polymerase II transcription preinitiation complex assembly; is a positive regulation of transcription initiation by RNA polymerase II
Regulates: positively regulates RNA polymerase II preinitiation complex assembly
Aspect: biological process
Evidence codes: IBA biological aspect of ancestor

Genes annotated directly (3):
- psmC6 (26S protease regulatory subunit S10B): involved in, IBA
- DDB_G0270054 (ssDNA-binding transcriptional regulator): involved in, IBA
- DDB_G0275335 (ssDNA-binding transcriptional regulator): involved in, IBA
